Organism: Mus musculus
Source: miEAA, GO Annotations indirect mature

microRNAs (3):
mmu-miR-129-5p, mmu-miR-686, mmu-miR-328-3p

microRNA set: nucleotide-excision repair, DNA gap filling (GO:0006297)
